chr1 141229342 141229442
Rattus norvegicus, miEAA, miRBase Cluster precursor

microRNAs (2):
rno-mir-9a-3 rno-mir-9b-3
